# Phenylbutyric acid

Organism: Homo sapiens
Source: Probes & Drugs

Targets (16):
- HDAC11 (histone deacetylase 11): inhibitor; cellular pActivity 5.38
- HDAC2 (histone deacetylase 2): biochemical pActivity 4.19
- MAPK1 (mitogen-activated protein kinase 1): biochemical pActivity 4.4
- TYRB: binding agent
- HDAC4 (histone deacetylase 4): inhibitor; cellular pActivity 5.38
- ADRA1A (adrenoceptor alpha 1A): biochemical pActivity 4.85
- HDAC10 (histone deacetylase 10): inhibitor; cellular pActivity 5.38
- SLC6A3 (solute carrier family 6 member 3): biochemical pActivity 5.5
- HDAC5 (histone deacetylase 5): inhibitor; cellular pActivity 5.38
- HDAC7 (histone deacetylase 7): inhibitor; cellular pActivity 5.38
- HDAC6 (histone deacetylase 6): inhibitor; cellular pActivity 5.38
- PRKCA (protein kinase C alpha): modulator
- HDAC3 (histone deacetylase 3): inhibitor; cellular pActivity 5.38
- HDAC8 (histone deacetylase 8): biochemical pActivity 4.03
- HDAC9 (histone deacetylase 9): inhibitor; cellular pActivity 5.38
- HDAC1 (histone deacetylase 1): inhibitor; biochemical pActivity 4.19
